# hypusine biosynthesis

Organism: Homo sapiens
Source: HumanCyc, ConsensusPathDB

Genes (2):
- DHPS (deoxyhypusine synthase)
- DOHH (deoxyhypusine hydroxylase)
